Heterotrimeric G-protein signaling pathway-Gq alpha and Go alpha mediated pathway
Homo sapiens, Harmonizome dataset PANTHER Pathways

Link: http://www.pantherdb.org/pathway/pathDetail.do?clsAccession=P00027
Set type: pathway
Association: protein-pathway associations from curated pathways
Measurement: association by literature curation

Genes (107):
- ADORA1 (adenosine A1 receptor)
- ADORA3 (adenosine A3 receptor)
- ARHGEF1 (Rho guanine nucleotide exchange factor 1)
- BDKRB1 (bradykinin receptor B1)
- BDKRB2 (bradykinin receptor B2)
- CACNA1A (calcium voltage-gated channel subunit alpha1 A)
- CACNA1B (calcium voltage-gated channel subunit alpha1 B)
- CACNA1E (calcium voltage-gated channel subunit alpha1 E)
- CHRM1 (cholinergic receptor muscarinic 1)
- CHRM2 (cholinergic receptor muscarinic 2)
- CHRM3 (cholinergic receptor muscarinic 3)
- CHRM4 (cholinergic receptor muscarinic 4)
- CHRM5 (cholinergic receptor muscarinic 5)
- CLTA (clathrin light chain A)
- CLTB (clathrin light chain B)
- CLTC (clathrin heavy chain)
- CLTCL1 (clathrin heavy chain like 1)
- DRD2 (dopamine receptor D2)
- DRD4 (dopamine receptor D4)
- GARNL3 (GTPase activating Rap/RanGAP domain like 3)
- GNA11 (G protein subunit alpha 11)
- GNA14 (G protein subunit alpha 14)
- GNA15 (G protein subunit alpha 15)
- GNAO1 (G protein subunit alpha o1)
- GNAQ (G protein subunit alpha q)
- GNB1 (G protein subunit beta 1)
- GNB2 (G protein subunit beta 2)
- GNB4 (G protein subunit beta 4)
- GNG10 (G protein subunit gamma 10)
- GNG12 (G protein subunit gamma 12)
- GNG13 (G protein subunit gamma 13)
- GNG2 (G protein subunit gamma 2)
- GNG3 (G protein subunit gamma 3)
- GNG4 (G protein subunit gamma 4)
- GNG5 (G protein subunit gamma 5)
- GNG7 (G protein subunit gamma 7)
- GNG8 (G protein subunit gamma 8)
- GNGT1 (G protein subunit gamma transducin 1)
- GNGT2 (G protein subunit gamma transducin 2)
- GNRHR (gonadotropin releasing hormone receptor)
- GPSM1 (G protein signaling modulator 1)
- GPSM2 (G protein signaling modulator 2)
- GRK2 (G protein-coupled receptor kinase 2)
- GRK3 (G protein-coupled receptor kinase 3)
- GRK4 (G protein-coupled receptor kinase 4)
- GRK5 (G protein-coupled receptor kinase 5)
- GRK6 (G protein-coupled receptor kinase 6)
- GRK7 (G protein-coupled receptor kinase 7)
- GRM1 (glutamate metabotropic receptor 1)
- GRM2 (glutamate metabotropic receptor 2)
- GRM3 (glutamate metabotropic receptor 3)
- GRM4 (glutamate metabotropic receptor 4)
- GRM5 (glutamate metabotropic receptor 5)
- GRM6 (glutamate metabotropic receptor 6)
- GRM7 (glutamate metabotropic receptor 7)
- GRM8 (glutamate metabotropic receptor 8)
- ITPR1 (inositol 1,4,5-trisphosphate receptor type 1)
- ITPR2 (inositol 1,4,5-trisphosphate receptor type 2)
- ITPR3 (inositol 1,4,5-trisphosphate receptor type 3)
- OPRD1 (opioid receptor delta 1)
- OPRK1 (opioid receptor kappa 1)
- OPRL1 (opioid related nociceptin receptor 1)
- OPRM1 (opioid receptor mu 1)
- PLCB1 (phospholipase C beta 1)
- PLCB2 (phospholipase C beta 2)
- PLCB3 (phospholipase C beta 3)
- PLCB4 (phospholipase C beta 4)
- PRKCA (protein kinase C alpha)
- PRKCB (protein kinase C beta)
- PRKCD (protein kinase C delta)
- PRKCE (protein kinase C epsilon)
- PRKCG (protein kinase C gamma)
- PRKCH (protein kinase C eta)
- PRKCI (protein kinase C iota)
- PRKCQ (protein kinase C theta)
- PRKCZ (protein kinase C zeta)
- RAP1A (RAP1A, member of RAS oncogene family)
- RAP1B (RAP1B, member of RAS oncogene family)
- RAP1GAP (RAP1 GTPase activating protein)
- RASGRP1 (RAS guanyl releasing protein 1)
- RASGRP2 (RAS guanyl releasing protein 2)
- RASGRP3 (RAS guanyl releasing protein 3)
- RASGRP4 (RAS guanyl releasing protein 4)
- RGS1 (regulator of G protein signaling 1)
- RGS10 (regulator of G protein signaling 10)
- RGS11 (regulator of G protein signaling 11)
- RGS12 (regulator of G protein signaling 12)
- RGS13 (regulator of G protein signaling 13)
- RGS14 (regulator of G protein signaling 14)
- RGS16 (regulator of G protein signaling 16)
- RGS17 (regulator of G protein signaling 17)
- RGS18 (regulator of G protein signaling 18)
- RGS19 (regulator of G protein signaling 19)
- RGS2 (regulator of G protein signaling 2)
- RGS3 (regulator of G protein signaling 3)
- RGS4 (regulator of G protein signaling 4)
- RGS5 (regulator of G protein signaling 5)
- RGS6 (regulator of G protein signaling 6)
- RGS7 (regulator of G protein signaling 7)
- RGS8 (regulator of G protein signaling 8)
- RGS9 (regulator of G protein signaling 9)
- RHOA (ras homolog family member A)
- SSTR1 (somatostatin receptor 1)
- SSTR2 (somatostatin receptor 2)
- SSTR3 (somatostatin receptor 3)
- SSTR4 (somatostatin receptor 4)
- SSTR5 (somatostatin receptor 5)
